# PMC3348545-NIHMS263168-supplement-3.pdf-117-IRX2 IRX2

Organism: Homo sapiens
Source: Enrichr library Rummagene transcription factors
Set type: gene sets mined from supplementary tables of open-access papers
Resource: https://rummagene.com/

Genes (52):
TRIO CMBL ZFR FBXL7 OTULINL CDH10 CTNND2 OTULIN TENT4A PRDM7 PDZD2 CDH6 SLC45A2 DROSHA DNAH5 ANKH DAP MTMR12 ZNF622 MARCHF6 RETREG1 FASTKD3 NPR3 CDH18 PRDM9
RAD1 CDH9 MED10 IRX1 RXFP3 AMACR SEMA5A ADAMTS12 SRD5A1 GOLPH3 C1QTNF3 ADCY2 NSUN2 MYO10 RAI14 BRIX1 ADAMTS16 SUB1 MTRR MARCHF11 ROPN1L TARS1 ICE1 CDH12 TAS2R1
BASP1 CCT5

Study: PMC3348545
